Organism: Drosophila melanogaster
Source: ChIP-Atlas target genes
Method: ChIP-seq peaks within 1 kb of the transcription start site, averaged over public experiments; at most 1,000 genes are listed

Genes ranked by mean peak score (1000):
JYalpha, ORY, CG12581, CG17698, dpr16, CG32017, TAF1C-like, MESK2, alpha-Man-IIb, mRpS10, CG34316, Art3, KLHL18, GCC185, Su(var)2-HP2, Sec61beta, Sec61alpha, Daxx, CG1965, CG1105, Sumo, rno, mri, TppII, ND-MWFE,
CG5916, Mic26-27, CG11857, Vps36, Liprin-beta, mRpL39, Prosbeta2, Unc50, CG8043, CG11755, Polr2H, CG11247, Mms19, Kat60, CG15118, CG15111, SMC1, Hsp68, Mitf, Tmem18, DUBAI, vir, Ice1, Fibp, Deaf1,
CG5846, CG4658, CG18549, aurA, CG3281, CG32939, CG18542, Vps33B, Fur1, barc, Aef1, Rme-8, PIG-C, Dpm2, CG12016, PRL-1, EndoGI, CG14100, CG11964, p24-2, Unc-115b, alien, Try29F, CG18661, mtgo,
Bulli, CG10147, prod, Epg5, CNBP, CG9849, mRpL37, Rbp1, RpL26, CG3902, Atg13, Sfmbt, CG5439, CG43925, ave, Rpn6, alpha-Man-Ib, Pdhb, ZnT49B, CG8778, Cp190, CG4338, CG18476, Dap160, pths,
Pde11, CG15160, l(2)gd1, Reps, Qtzl, Ptpa, CG9662, CG18789, NiPp1, CG6805, Ino80, Aptx, ebi, AP-2alpha, SrpRbeta, CG6511, CG32022, CG10274, SLIRP2, Mkk4, ThrRS, Patsas, Rab11, tefu, Hsc70-4,
elm, MED27, CG7639, Taf7, EMC1, eca, Ssl1, Chro, VhaPPA1-1, CG5757, CG5098, tweek, osi, CG7988, CG7183, ERR, Atg18a, Prosalpha7, CG1671, Polr2J, CG15141, CG7632, CG11309, RpL32, CG7943,
CG9467, CG8526, sturkopf, Herc4, Sec61gamma, CG12237, Prtl99C, CG42592, Atg16, RNaseZ, CG12909, scny, GluProRS, AP-1sigma, Pss, Nubp2, bun, Wdr33, CG2182, cmet, cana, CG17726, CG3744, CG31381, CG11089,
CG8892, CG34126, pad, SF2, RanGAP, Hs2st, P58IPK, SMC2, Ercc1, MED7, Cap-H2, CG10628, Dus3, CG15412, RhoGAP68F, ND-SGDH, Boot, eIF3c, CCHa1-R, Pp2A-29B, CSN8, VhaM9.7-b, COX8, msl-1, CG10336,
CG15107, slim, Ttd14, Hcs, HDAC3, CG45100, mi, RabX1, Vps2, Exo84, Naus, Sirt1, DnaJ-H, Oatp30B, beta-PheRS, scpr-C, bigmax, Hmu, CG30349, CCT8, fsd, Pex13, MFS18, Gyf, ana3,
CG8839, yem, Ctl2, CG7728, CG6664, Plap, CG31922, capt, Tango14, klar, BORCS6, CG3638, SCCRO4, Pex23, CG10098, Alh, temp, CG3071, Vps45, CG9393, CG4049, CG3253, CG4707, CG42361, CG42360,
rdog, ClpP, CtsL4, RtGEF, La, Ndfip, Krn, CG7484, Ing5, CG7099, RhoGAP71E, CG7656, Sec23, MTA1-like, SMC6, CG6204, CG15011, CG1309, Hsc70-5, CG8531, CG17065, sud1, PIG-S, CG11168, SLC5A11,
CG8419, l(3)73Ah, Syx8, PlexB, CG32163, Taf5, Pex6, CG1227, Dtwd2, Srp14, EloB, Spt3, DCAF12, ScpX, CG17597, Fbxo42, CG3045, alphaCOP, CG13919, Nmda1, AspRS, CstF64, CG31224, dup, SRPK,
Smurf, CG30105, Tcs5, CHMP2B, Tapdelta, Bub1, Nin, mbc, Nup98-96, spas, Miro, M6, Glg1, Pex16, Pex14, pyx, CG33229, r2d2, osa, Pxt, Herp, Piezo, Acbp1, Mtl, CG5611,
ema, rdx, CG10139, lqfR, Slik, Rpn8, CG13850, Yif1, CG6425, vimar, CG7220, CG30156, CG17002, Daao1, mam, eRF1, bmm, Tdrd3, Rbbp5, RN-tre, NSD, BOD1, l(3)04053, CG7369, rumi,
Usp12-46, CG7029, Cul3, Tfb1, Arc2, Cul5, Bicra, tsu, Snx27, Pgm2a, qm, Srp19, CG14834, CG33217, row, CG6833, mRpL17, mRpL11, Tudor-SN, HtrA2, koko, Wdr37, Chd1, Bem46, retm,
frj, bic, Klp31E, CG5355, CG17574, CG1635, trem, idc, CG5199, CG7707, Afg3l2, CG11248, Als2, CSN1b, Prp6, TBC1D23, Pino, osp, Rpn13, CtsL1, Vha68-1, mTor, Pi3K92E, Chc, pds5,
Mppe, IleRS, Hem, Sac1, Psf1, CG32318, opm, dob, XRCC1, CG3309, CG15362, CG15356, Cpsf160, Asx, Tim10, Ppcdc, Nipped-A, CG42497, CG42496, mRpS23, CenG1A, betaTub56D, CG7744, Rheb, CG2931,
Smg5, Ance, mRpL43, CG30183, l(2)k09848, imd, Dp1, CG7849, l(3)07882, SF1, dgt5, CG8545, CG32115, sds22, Brf, cu, Wdr59, Golgin245, Dbp80, Dph2, CG14860, fax, Serinc, SMC5, CRIF,
Mtap, CG6550, Pdrg1, Pal1, Mef2, CycH, CG18259, Son, NUCB1, Kap-alpha3, CG31145, wfs1, Nup133, Nfs1, CG18787, Neurl4, kibra, mRpS26, CG13698, Sec8, roh, eIF2Bdelta, CG30414, PNPase, Gprk2,
Pgant3, Gk1, CG13876, beta'COP, Pex10, CG9302, CG12099, par-6, Tat, Shc, CG8188, Tpc1, Snap29, CG9044, CG5554, pont, Sirt6, unc-45, CG11035, pre-mod(mdg4)-Y, pre-mod(mdg4)-X, pre-mod(mdg4)-W, pre-mod(mdg4)-V, pre-mod(mdg4)-U, pre-mod(mdg4)-E,
pre-mod(mdg4)-C, pre-mod(mdg4)-AE, pre-mod(mdg4)-AD, pre-mod(mdg4)-AB, gb, Sec13, CG5815, ATPsynCF6, frc, Coq4, CG32176, UbcE2M, Src64B, Lpt, Dhps, CG5339, dlp, RecQ5, Xe7, CG1620, Atg17, mRpL34, babo, Tom7, Su(H),
Dg, CIAPIN1, CG8229, CG33199, Nuak, CG8507, CG12945, Vha14-1, Gmppa, Ten-m, RpL10Ab, CG5946, CG11597, CG6610, CG13295, trc, CG32221, rho-7, Trp1, CG8298, CG5056, CG1407, CG12129, dgrn, Sec20,
glo, COX5A, BubR1, Sry-delta, CG10376, CG10343, mthl1, SNRPG, Mettl2, Bgb, RhoGAP19D, M1BP, CG8202, CG1812, yki, SAK, Gpat4, Cdk12, ix, CG12384, PTPMT1, Hrd3, U2af50, PIG-Q, Utx,
MagR, CG12379, fand, CG6191, CG45088, Mis12, CG9953, garz, CG8841, Gdap2, E(var)3-9, CG11975, eIF4EHP, CG18428, chm, fl(2)d, CG13339, CG9705, mus302, CG9776, CG14645, mor, Hel89B, Vha13, Nup58,
AspRS-m, qtc, Rpn11, mRpL42, Pyroxd1, PIG-N, CG10747, d4, Sin1, CG17385, ssp2, Nxf3, Meics, eEF1alpha1, ERp60, trio, janB, janA, Sry-beta, Sry-alpha, oxt, CG13807, CG12096, Bap60, Lap1,
Agps, sw, Fbw5, CG9147, Gbs-70E, RpL35, Rab18, CG9948, CG10077, Sur-8, Hrb87F, B52, ND-30, CG15812, CG4686, CG4572, CG10165, pix, Kpc2, hrg, Srp68, dco, p38a, CG6178, rdgBbeta,
cl, Vps52, CG7382, Elp4, corolla, ND-24, CG10555, LRR, Coq9, CG30496, CG42724, CG10286, jtb, Rap1, CG8372, CG8360, CG8353, Snap24, CG8478, CG10602, l(2)k10201, Non1, Girdin, MnM, Ugt316A1,
Sfxn2, Ube4B, p38b, myo, jagn, ey, CG9008, prage, CAP, CG43273, Kaz, CG12054, Mpc1, CG42613, PIG-F, Lon, Ctr9, Nt5a, CG2100, CG1236, aurB, Stam, ND-MLRQ, U4-U6-60K, RpS2,
CG7564, for, bcn92, ZnT86D, Fbxl4, Dus2, Bdbt, Tango11, Spn88Eb, Mau2, LBR, Usp47, MED16, DnaJ-1, CG11170, Grip71, Faf2, ND-20, ACOX1, Coa8, CG14818, brm, Arl1, tea, CG1513,
Patr-1, bdwf, orb, Cdc16, mRpL41, l(3)psg2, CG8079, Atpalpha, Atet, TyrRS, Nab2, CG33158, BRWD3, alpha-Catr, CG16787, mth, Ptpmeg, Spf30, Fdx2, CG15012, rux, MCTS1, AnxB10, Rpn1, RpS12,
PGAP2, Clp, Adk2, Hmbs, CG2211, Ctf4, CG8067, CSN4, CG8726, mub, RpS13, RpL15, RPA1, Mcm2, CG2924, Sp212, Hr96, EMC6, CG17896, CG17778, Hph, jigr1, PPP1R15, JMJD6, Muted,
CG7071, disp, ECSIT, kud, Zcchc7, Uvrag, Drep4, CG32161, mRpL24, betaggt-I, Nepl20, Nepl19, aph-1, XNP, Sox14, Snx21, CG5116, CG42488, THADA, Hers, POSH, Ns2, Jwa, Sirt2, CG4360,
Tnpo-SR, Snapin, ND-AGGG, HemK2, CG9921, Rab10, CG42324, CG32267, CG17068, CG14971, dap, CG11360, asrij, YME1L, gcl, CG14767, Act5C, Gs2, fmt, CG7376, Dok, Atg5, eIF1, RpL28, PI31,
ADD1, mal, Idh3b, CG11710, Alg-2, Fbl6, CG32452, ArfGAP3, ear, CG6276, CG44040, CG8128, wde, CG7120, CG12935, Polr2F, mAcon1, foi, alpha-Cat, GstO1, CG43346, CG43345, IKKbeta, Cox17, CG5013,
CG15027, Hydr1, CG8306, CG18659, vig2, TTLL5, CG31510, mthl15, me31B, Tfb5, SelT, CG31917, Ttc1, prtp, Zif, CG9727, Amun, CG2519, noi, Vha26, lolal, RhoGAP93B, Tmem63, uno, CG15390,
Sec5, Cog3, RabGGTb, Sbat, Prx6a, Upf1, Hexo2, sowah, TBC1d7, Myo95E, ben, eIF4B, Tnks, Rich, RASSF8, Ddx1, nebu, Socs16D, Mgtor, CG14450, CG11367, eIF3m, CG8323, Pcif1, mRpS24,
Apc2, Abca3, CG31683, CG18858, gish, Phyhd1, Kpc1, CG42542, Rabex-5, CG9981, CG8814, Ifrd1, Noa36, Hrb98DE, Ttc19, Flo2, CG32590, Grx5, Acn, larp, Cbp20, CG7218, RpS4, CG31687, SsRbeta,
Pgm1, Glo1, qkr54B, Tes, Pect, Pbp95, CG16972, CG10435, CG12093, Atg2, Nsun5, CG42359, CG7044, CG6565, Tbc1d22, Bdp1, CtsB, amrt, stx, ras, Tnpo, Sf3b6, Ddrgk1, Ric, Dpit47,
Asph, Adf1, Moca-cyp, Gfat2, nclb, lin, Pgi, CG3609, CG30016, CG30015, Cdc23, mRpL23, CG9004, CG10804, CG10802, cype, Rrp40, RnrS, Non2, Ncoa6, Mrtf, Eno, CG34231, ago, CG42271,
Scgbeta, CG17202, ITP, Gprk1, CrebB, CG9992, CG4239, eIF4G1, Nup358, CG32032, mxt, CG11927, spict, Yeti, CG5776, pum, Stt3B, CG11839, ubl, koi, Pex11, CG8320, CG15237, chif, ash1

Factor: woc (without children)
